# protein kinase activity

Organism: Aspergillus nidulans FGSC A4
Source: Gene Ontology annotations
Aspect: molecular function
Evidence codes: IBA biological aspect of ancestor; IDA direct assay; IEA electronic annotation; ISA sequence alignment; ISS sequence or structural similarity

Catalysis of the phosphorylation of an amino acid residue in a protein, usually according to the reaction: a protein + ATP = a phosphoprotein + ADP.

Genes annotated directly (6):
- ANIA_00124 (protein kinase RIO2): enables, IBA; IEA
- ANIA_01665 (protein kinase IKS1): enables, IBA; IEA
- ANIA_03946 (protein kinase sldA): enables, IBA; IEA
- imeB (protein imeB): enables, IEA; ISA PMID:19210625
- nimA: enables, IDA PMID:1819506; IDA PMID:7629122; IEA
- plkA (protein plkA): enables, IEA; ISS PMID:15659171

Genes annotated directly: enables, IEA (92):
ANIA_00144, ANIA_00576, ANIA_00699, ANIA_00988, ANIA_01097, ANIA_01485, ANIA_01867, ANIA_02054, ANIA_02265, ANIA_02269, ANIA_02373, ANIA_02927, ANIA_02943, ANIA_03001, ANIA_03065, ANIA_03110, ANIA_03181, ANIA_03450, ANIA_03575, ANIA_04189, ANIA_04279, ANIA_04483, ANIA_04536, ANIA_04563, ANIA_04717,
ANIA_04935, ANIA_04936, ANIA_04980, ANIA_05494, ANIA_05529, ANIA_05666, ANIA_05728, ANIA_05757, ANIA_05759, ANIA_05815, ANIA_05822, ANIA_05973, ANIA_06044, ANIA_06207, ANIA_06339, ANIA_06347, ANIA_06508, ANIA_06758, ANIA_06768, ANIA_07104, ANIA_07185, ANIA_07321, ANIA_07537, ANIA_07563, ANIA_07572,
ANIA_07678, ANIA_07695, ANIA_07737, ANIA_07986, ANIA_08190, ANIA_08261, ANIA_08751, ANIA_08827, ANIA_08830, ANIA_08836, ANIA_09461, ANIA_10019, ANIA_10193, ANIA_10325, ANIA_10515, ANIA_10800, atg1, atrA, bck1, bud32, cbk1, cmkA, cpcC, ireA, kfsA,
kin1, kin28, mpkB, mpkC, nimX, pbsA, pkaA, pkcA, ptkA, sakA, schA, sepH, sskB, ssn3, ste20, ste7, tor

Further genes annotated to more specific terms (32):
- ANIA_10937 (uncharacterized protein)
- ANIA_07945 (protein hk2)
- ANIA_04447 (protein hk-9)
- pkhB (protein phkB)
- tcsB (putative sensor histidine kinase/response regulator TcsB/Sln1)
- ANIA_10895 (putative protein kinase)
- ANIA_04818 (protein hk-8-4)
- ANIA_05674 (protein mst1)
- ANIA_06820 (protein hk-8-3)
- ANIA_06192 (protein ffkG)
- tcsA
- ANIA_02363 (protein hk-8-6)
- ANIA_04113 (protein hk-8-2)
- ANIA_03214 (protein hk-8-5)
- ANIA_10082 (uncharacterized protein)
- ANIA_06363 (protein kinase RIO1)
- tel1
- ANIA_03102 (protein phkA)
- fphA (protein fphA)
- ANIA_02581 (protein hk-8-1)
- ANIA_03530 (uncharacterized protein)
- ANIA_10462 (uncharacterized protein)
- fmp52
- ANIA_10869 (protein kinase family protein)
- ypdA (protein ypdA)
- ANIA_11032 (uncharacterized protein)
- nikA
- ANIA_09048 (protein hk-8-7)
- ANIA_01789 (protein ffkD)
- snf4 (AMP-activated serine/threonine-protein kinase regulatory subunit SNF4)
- ANIA_07123 (protein breB)
- ANIA_09302 (protein ffkK)

Identifier: GO:0004672
Parent terms: is a kinase activity; is a phosphotransferase activity, alcohol group as acceptor; is a catalytic activity, acting on a protein
Child terms with annotated genes: protein histidine kinase activity (16); protein serine/threonine kinase activity (113); protein serine/threonine/tyrosine kinase activity (6); protein tyrosine kinase activity (5); histidine phosphotransfer kinase activity (10); transmembrane receptor protein kinase activity (1); histone kinase activity (4); cyclin-dependent protein kinase activity (9); protein serine kinase activity (27)
